Module: M15.59
Species: Homo sapiens
Database: BloodGen3 blood transcription modules
Module aggregate: A7
Method: co-expression across 16 blood transcriptome conditions

Genes (24):
- BLOC1S6 (biogenesis of lysosomal organelles complex 1 subunit 6)
- CCNDBP1 (cyclin D1 binding protein 1)
- C1orf56 (chromosome 1 open reading frame 56)
- VKORC1 (vitamin K epoxide reductase complex subunit 1)
- GRIN1 (glutamate ionotropic receptor NMDA type subunit 1)
- AKIRIN1 (akirin 1)
- CRTAP (cartilage associated protein)
- TNRC6A (trinucleotide repeat containing adaptor 6A)
- CCS (copper chaperone for superoxide dismutase)
- DPH3 (diphthamide biosynthesis 3)
- CD226 (CD226 molecule)
- SAP30 (Sin3A associated protein 30)
- SLA2 (Src like adaptor 2)
- TLR10 (toll like receptor 10)
- IGFBP7 (insulin like growth factor binding protein 7)
- ERMAP (erythroblast membrane associated protein (Scianna blood group))
- SLC25A38 (solute carrier family 25 member 38)
- RABGAP1L (RAB GTPase activating protein 1 like)
- ST13P4 (ST13, Hsp70 interacting protein pseudogene 4)
- TRIM23 (tripartite motif containing 23)
- DMAC2L (distal membrane arm assembly component 2 like)
- GET1 (guided entry of tail-anchored proteins factor 1)
- HS.569831
- LOC646463
